Organism: Homo sapiens
Source: Harmonizome dataset CTD Gene-Chemical Interactions
Set type: chemical
Association: gene-chemical associations by manual literature curation
Measurement: association by literature curation

Genes (7):
MAPK3, MAPK1, TNF, HMOX1, CASP3, IL10, NFE2L2

Gene list: tricarbonyldichlororuthenium (II) dimer
Link: http://ctdbase.org/detail.go?type=chem&acc=C447082
